BMS1
Homo sapiens, Enrichr library huMAP

Set type: proteins that physically interact with the named protein or belong to its complex
Resource: http://proteincomplexes.org/

Genes (11):
CCDC137, DDX10, DDX21, DHX30, IMP3, MPHOSPH10, NOP53, RPL26, RPS5, RRS1, TSR1
